Curated Gene Ontology annotations of one organism
Evidence codes: ISS sequence or structural similarity

mitochondrial inner membrane (cellular component, GO:0005743)
- MT-CYB (Cytochrome b): located in, ISS

Organism: Heteromys gaumeri
